GO term: negative regulation of complement activation, lectin pathway
Species: Macaca mulatta
Database: Gene Ontology annotations
Description: Any process that stops, prevents, or reduces the rate of complement activation by the lectin pathway.
Identifier: GO:0001869
Synonyms: down regulation of complement activation, lectin pathway; down-regulation of complement activation, lectin pathway; downregulation of complement activation, lectin pathway; negative regulation of complement cascade, lectin pathway
Parent terms: is a regulation of complement activation, lectin pathway; is a negative regulation of innate immune response; is a negative regulation of complement activation
Regulates: negatively regulates complement activation, lectin pathway
Aspect: biological process
Evidence codes: IEA electronic annotation

Genes annotated directly (1):
- SERPING1 (serpin family G member 1): involved in, IEA
